MST-1 protein kinase (STK4)
Therapeutic Target Database, literature-reported target

Gene: STK4
Synonyms: Serine/threonine-protein kinase Krs-2; Serine/threonine-protein kinase 4 18kDa subunit; Serine/threonine-protein kinase 4; STE20-like kinase MST1; Mammalian STE20-like protein kinase 1; MST1/N; MST1/C; MST1; MST-1; KRS2
Class: Kinase
EC number: EC 2.7.11.1
Function: Key component of the Hippo signaling pathway which plays a pivotal role in organ size control and tumor suppression by restricting proliferation and promoting apoptosis. The core of this pathway is composed of a kinase cascade wherein STK3/MST2 and STK4/MST1, in complex with its regulatory protein SAV1, phosphorylates and activates LATS1/2 in complex with its regulatory protein MOB1, which in turn phosphorylates and inactivates YAP1 oncoprotein and WWTR1/TAZ. Phosphorylation of YAP1 by LATS2 inhibits its translocation into the nucleus to regulate cellular genes important for cell proliferation, cell death, and cell migration. STK3/MST2 and STK4/MST1 are required to repress proliferation of mature hepatocytes, to prevent activation of facultative adult liver stem cells (oval cells), and to inhibit tumor formation. Phosphorylates 'Ser-14' of histone H2B (H2BS14ph) during apoptosis. Phosphorylates FOXO3 upon oxidative stress, which results in its nuclear translocation and cell death initiation. Phosphorylates MOBKL1A, MOBKL1B and RASSF2. Phosphorylates TNNI3 (cardiac Tn-I) and alters its binding affinity to TNNC1 (cardiac Tn-C) and TNNT2 (cardiac Tn-T). Phosphorylates FOXO1 on 'Ser-212' and regulates its activation and stimulates transcription of PMAIP1 in a FOXO1-dependent manner. Phosphorylates SIRT1 and inhibits SIRT1-mediated p53/TP53 deacetylation, thereby promoting p53/TP53 dependent transcription and apoptosis upon DNA damage. Acts as an inhibitor of PKB/AKT1. Phosphorylates AR on 'Ser-650' and suppresses its activity by intersecting with PKB/AKT1 signaling and antagonizing formation of AR-chromatin complexes. Stress-activated, pro-apoptotic kinase which, following caspase-cleavage, enters the nucleus and induces chromatin condensation followed by internucleosomal DNA fragmentation.

Drugs by highest clinical status
Investigative: TAT-120 (inhibitor)
